Gene list: Autoimmune thrombocytopenic purpura
Species: Homo sapiens
Database: Enrichr library Jensen DISEASES
Set type: genes associated with a disease
Resource: http://diseases.jensenlab.org/

Genes (12):
CD79A FOXG1 GP1BA ITGA2 ITGA2B ITGB3 MPL MYH9 PIGG POU2F3 PSMG3 THPO
